GPR4 (Homo sapiens): relations recorded in MSigDB transcription factor motif sets

GPR4 has its expression controlled by FOXF2; ITGAL; POU2F1; VDR.